Organism: Homo sapiens
Source: DISEASES (Jensen lab), experiments channel; confidence from 1 to 5

Genes annotated directly: confidence 1, TIGA (99):
- ABCC8 (ATP binding cassette subfamily C member 8)
- ADCY5 (adenylate cyclase 5)
- ADIPOQ (adiponectin, C1Q and collagen domain containing)
- ANK1 (ankyrin 1)
- ANKH (ANKH inorganic pyrophosphate transport regulator)
- ANO4 (anoctamin 4)
- ARAP1 (ArfGAP with RhoGAP domain, ankyrin repeat and PH domain 1)
- C1GALT1C1L (C1GALT1 specific chaperone 1 like)
- C4orf50 (chromosome 4 open reading frame 50)
- CAGE1 (cancer antigen 1)
- CAMKV (CaM kinase like vesicle associated)
- CDKAL1 (CDKAL1 threonylcarbamoyladenosine tRNA methylthiotransferase)
- CDKN1C (cyclin dependent kinase inhibitor 1C)
- COMP (cartilage oligomeric matrix protein)
- CRLF1 (cytokine receptor like factor 1)
- CRTC1 (CREB regulated transcription coactivator 1)
- DDX52 (DExD-box helicase 52)
- DMRTA1 (DMRT like family A1)
- DNAJC5G (DnaJ heat shock protein family (Hsp40) member C5 gamma)
- E2F3 (E2F transcription factor 3)
- EIF2B4 (eukaryotic translation initiation factor 2B subunit delta)
- EML2 (EMAP like 2)
- FBXO46 (F-box protein 46)
- FTO (FTO alpha-ketoglutarate dependent dioxygenase)
- GAS2L3 (growth arrest specific 2 like 3)
- GIN1 (gypsy retrotransposon integrase 1)
- GIPR (gastric inhibitory polypeptide receptor)
- GPAT4 (glycerol-3-phosphate acyltransferase 4)
- GPR4 (G protein-coupled receptor 4)
- GTF3C2 (general transcription factor IIIC subunit 2)
- HACD2 (3-hydroxyacyl-CoA dehydratase 2)
- HMGA2 (high mobility group AT-hook 2)
- HNF1B (HNF1 homeobox B)
- HNF4A (hepatocyte nuclear factor 4 alpha)
- IDE (insulin degrading enzyme)
- IFT172 (intraflagellar transport 172)
- IGF2BP2 (insulin like growth factor 2 mRNA binding protein 2)
- JAKMIP1 (janus kinase and microtubule interacting protein 1)
- JAZF1 (JAZF zinc finger 1)
- KCNJ11 (potassium inwardly rectifying channel subfamily J member 11)
- KCNQ1 (potassium voltage-gated channel subfamily Q member 1)
- KLHL26 (kelch like family member 26)
- KRTCAP3 (keratinocyte associated protein 3)
- MARCHF5 (membrane associated ring-CH-type finger 5)
- MED30 (mediator complex subunit 30)
- MEIOSIN (meiosis initiator)
- MON1A (MON1 vesicular trafficking associated A)
- MPV17 (mitochondrial inner membrane protein MPV17)
- MST1R (macrophage stimulating 1 receptor)
- NCR3LG1 (natural killer cell cytotoxicity receptor 3 ligand 1)
- NKX6-3 (NK6 homeobox 3)
- NRBP1 (nuclear receptor binding protein 1)
- NUCB2 (nucleobindin 2)
- OPA3 (outer mitochondrial membrane lipid metabolism regulator OPA3)
- OR10C1 (olfactory receptor family 10 subfamily C member 1)
- OR11A1 (olfactory receptor family 11 subfamily A member 1)
- OR12D2 (olfactory receptor family 12 subfamily D member 2)
- OR12D3 (olfactory receptor family 12 subfamily D member 3)
- OR14J1 (olfactory receptor family 14 subfamily J member 1)
- OR2H1 (olfactory receptor family 2 subfamily H member 1)
- OR5V1 (olfactory receptor family 5 subfamily V member 1)
- OTULIN (OTU deubiquitinase with linear linkage specificity)
- PAM (peptidylglycine alpha-amidating monooxygenase)
- PDE2A (phosphodiesterase 2A)
- PLEKHH2 (pleckstrin homology, MyTH4 and FERM domain containing H2)
- PPIF (peptidylprolyl isomerase F)
- PPM1G (protein phosphatase, Mg2+/Mn2+ dependent 1G)
- PPP2R2C (protein phosphatase 2 regulatory subunit Bgamma)
- QPCTL (glutaminyl-peptide cyclotransferase like)
- R3HDML (R3H domain containing like)
- RBM5 (RNA binding motif protein 5)
- RBM6 (RNA binding motif protein 6)
- RPGRIP1L (RPGRIP1 like)
- RPL39L (ribosomal protein L39 like)
- RREB1 (ras responsive element binding protein 1)
- SEC22A (SEC22 homolog A, vesicle trafficking protein)
- SERINC3 (serine incorporator 3)
- SLC30A3 (solute carrier family 30 member 3)
- SLC30A8 (solute carrier family 30 member 8)
- SLC67A1 (solute carrier family 67 member 1)
- SLC67A1-AS (SLC67A1 antisense RNA)
- SNRPD2 (small nuclear ribonucleoprotein D2 polypeptide)
- SNX17 (sorting nexin 17)
- SPRY2 (sprouty RTK signaling antagonist 2)
- SSR1 (signal sequence receptor subunit 1)
- ST6GAL1 (ST6 beta-galactoside alpha-2,6-sialyltransferase 1)
- STARD10 (StAR related lipid transfer domain containing 10)
- TAX1BP1 (Tax1 binding protein 1)
- THADA (THADA armadillo repeat containing)
- TLE1 (TLE family member 1, transcriptional corepressor)
- TMEM59L (transmembrane protein 59 like)
- TRAIP (TRAF interacting protein)
- TRIM54 (tripartite motif containing 54)
- TTPAL (alpha tocopherol transfer protein like)
- UBE2E2 (ubiquitin conjugating enzyme E2 E2)
- UCN (urocortin)
- WFS1 (wolframin ER transmembrane glycoprotein)
- ZMIZ1 (zinc finger MIZ-type containing 1)
- ZNF513 (zinc finger protein 513)

Genes annotated directly: confidence 2, TIGA (7):
- HLA-DQA1 (major histocompatibility complex, class II, DQ alpha 1)
- HLA-DQB2 (major histocompatibility complex, class II, DQ beta 2)
- HLA-DQA2 (major histocompatibility complex, class II, DQ alpha 2)
- TAP2 (transporter 2, ATP binding cassette subfamily B member)
- PSMB8 (proteasome 20S subunit beta 8)
- HLA-DOB (major histocompatibility complex, class II, DO beta)
- TCF7L2 (transcription factor 7 like 2)

Further genes annotated to more specific terms (43):
CCND2, FAT3, SPC25, CARD18, DCLRE1B, INS-IGF2, BCL2L15, RBM17, STT3B, MTNR1B, WDR72, HIPK1, ABCB11, TIGAR, INS, NOX4, AP4B1, NOSTRIN, IGF2, PHETA1, FGF23, HLA-B, PCSK1, G6PC2, ZNF512,
SH2B3, PTPN22, TH, HLA-DRB1, TYR, ATXN2, RSBN1, FNDC4, GRIA4, SPATA31H1, GCKR, HLA-C, PFKFB3, TRIM77, GOLIM4, PHTF1, CUX2, IL2RA

Term: diabetes mellitus
A glucose metabolism disease that is characterized by chronic hyperglycaemia with disturbances of carbohydrate, fat and protein metabolism resulting from defects in insulin secretion, insulin action, or both.
Identifier: DOID:9351
Synonyms: diabetes
Parent terms: is a endocrine system disease; is a glucose metabolism disease
Child terms with annotated genes: gestational diabetes (22); Diabetes Complications (15); type 2 diabetes mellitus (15); type 1 diabetes mellitus (22)
